Organism: Canis lupus familiaris
Source: Gene Ontology annotations
Aspect: molecular function
Further genes annotated only to more specific terms: 628
Evidence codes: IBA biological aspect of ancestor; IEA electronic annotation

Genes annotated directly (1):
- FAM20B (FAM20B glycosaminoglycan xylosylkinase): enables, IBA; IEA

Genes annotated directly: enables, IEA (11):
FAM20C, ADPGK, G6PC1, GALK1, GK, PIK3C3, GK5, GK2, FGGY, POMK, NADK2

Shown not to apply (1):
- FAM20A (FAM20A golgi associated secretory pathway pseudokinase): enables, IBA

GO term: phosphotransferase activity, alcohol group as acceptor
Catalysis of the transfer of a phosphorus-containing group from one compound (donor) to an alcohol group (acceptor).
Identifier: GO:0016773
Parent terms: is a transferase activity, transferring phosphorus-containing groups
Child terms with annotated genes: tRNA 2'-phosphotransferase activity (1); NAD+ kinase activity (2); adenylylsulfate kinase activity (2); choline kinase activity (2); dephospho-CoA kinase activity (2); ATP-dependent diacylglycerol kinase activity (11); dolichol kinase activity (1); ethanolamine kinase activity (4); galactokinase activity (1); glycerol kinase activity (3); glycerone kinase activity (1); hexokinase activity (5); ketohexokinase activity (1); mevalonate kinase activity (1); pantothenate kinase activity (3); protein kinase activity (538); pyruvate kinase activity (3); ribokinase activity (1); D-xylulokinase activity (1); phosphofructokinase activity (8); pyridoxal kinase activity (1); sphingosine kinase activity (2); riboflavin kinase activity (1); glycerate kinase activity (1); N-acylmannosamine kinase activity (2); D-ribulokinase activity (1); nucleoside kinase activity (5); ADP-specific glucokinase activity (1); L-seryl-tRNA(Sec) kinase activity (1); gluconokinase activity (1); acylglycerol kinase activity (1); alkylglycerol kinase activity (2); glucose-1,6-bisphosphate synthase activity (1); hydroxylysine kinase activity (1); nucleoside phosphotransferase activity (2); fucokinase activity (1); ribosylnicotinamide kinase activity (2); sedoheptulokinase activity (1); triokinase activity (1); polynucleotide 5'-hydroxyl-kinase activity (3); inositol tetrakisphosphate kinase activity (2); inositol trisphosphate kinase activity (5); phosphatidylinositol kinase activity (21); nicotinate riboside kinase activity (2); seryl-selenocysteinyl-tRNA kinase activity (1); protein-ribulosamine 3-kinase activity (2); inositol pentakisphosphate kinase activity (1)
